HP_LOSS_OF_CONSCIOUSNESS
Homo sapiens, MSigDB 2026.2.Hs, Human Phenotype Ontology

Loss of consciousness. Loss of awareness of oneself or one's surroundings, involving (i) a loss of normal motor control is evident as flaccidity or stiffness, either of which can be accompanied by jerking movements, and postural control is lost so that patients fall if they are in an upright position; (ii) normal responsiveness is lost; and (iii) the patient experiences amnesia for the event. Loss of consciousness my be transitory (e.g., syncope) or prolonged. [PMID:19597513, PMID:32090418]

Exact source: HP:0007185

Members (160):
KCNJ3, PRKAG2, EPAS1, SLC12A3, SNTA1, ALG10B, MYH6, MYL4, NAB2, TERT, PSEN1, ABCC8, MDH2, GNB2, SDHC, ADORA2A, HCN4, GATA4, CALM1, ARHGEF15, KCNQ1, CACNA1C, GATA6, KCNE3, SCN5A,
CTSH, NF1, KIT, STAT6, SMO, AKAP9, KCNA5, NAGS, GLYCTK, SCN10A, KIF20A, SDHB, NF2, NOTCH2NLC, PKP2, SEMA3A, SCNN1A, PIK3CA, KIF1B, TNFSF4, GCDH, PITX2, TMEM127, SDHD, FH,
RANGRF, CACNA2D1, AKT1, TNNI3, GYS1, ABCC9, DLST, DBH, GPD1L, TECRL, NKX2-6, TRIM63, MPL, SLC4A3, RYR2, KCNE1, ACTC1, SCN1B, SRSF2, TNNT2, COQ2, NTRK1, MAX, CTSA, ACADM,
TRPM4, LMNA, TBX20, P2RY11, HCRT, KCNJ5, POPDC1, MYPN, TET2, ELN, MGAT2, NUP155, PDGFB, KCNJ8, TRAF7, GJA5, CAV3, GK, SCN3B, TLL1, RNF125, FLNC, CLCNKB, KCNE2, SMARCB1,
SDHA, MOG, TBK1, MTRR, RET, RNU4ATAC, PSEN2, BAP1, TICAM1, SUFU, UNC93B1, HNF1A, JAK2, SLMAP, HIVEP2, CALM2, SLC19A3, TTN, UPB1, SDHAF2, HLA-DRB1, ZNF365, CACNB2, KCNE5, VHL,
MYBPC3, MT-CYB, HLA-DQB1, ASXL1, SLC25A11, CITED2, THPO, CACNA1D, CPT1A, DSP, NKX2-5, KCNJ2, JUP, GATA5, TRAF3, TRDN, UCP2, KCND3, ANK2, SCN4B, NPPA, TLR3, SLC6A5, KCNJ11, DNMT3A,
NOTCH3, LAMP2, CASQ2, MYOZ2, DSC2, NIT1, TNNC1, SCN2B, KCNH2, SMARCE1
